Organism: Homo sapiens
Source: MSigDB 2026.2.Hs, WikiPathways

Members (82):
- ABRAXAS1 (abraxas 1, BRCA1 A complex subunit)
- ATM (ATM serine/threonine kinase)
- ATR (ATR checkpoint kinase)
- ATRIP (ATR interacting protein)
- BARD1 (BRCA1 associated RING domain 1)
- BCL6 (BCL6 transcription repressor)
- BRCA1 (BRCA1 DNA repair associated)
- BRCA2 (BRCA2 DNA repair associated)
- BRCC3 (BRCA1/BRCA2-containing complex subunit 3)
- BRIP1 (BRCA1 interacting DNA helicase 1)
- CDC25C (cell division cycle 25C)
- CDC45 (cell division cycle 45)
- CDK1 (cyclin dependent kinase 1)
- CDK2 (cyclin dependent kinase 2)
- CEP164 (centrosomal protein 164)
- CHEK1 (checkpoint kinase 1)
- CHEK2 (checkpoint kinase 2)
- CLK2 (CDC like kinase 2)
- CLSPN (claspin)
- DCLRE1A (DNA cross-link repair 1A)
- E2F1 (E2F transcription factor 1)
- EEF1E1 (eukaryotic translation elongation factor 1 epsilon 1)
- EXO1 (exonuclease 1)
- FANCA (FA complementation group A)
- FANCD2 (FA complementation group D2)
- FANCI (FA complementation group I)
- FEN1 (flap structure-specific endonuclease 1)
- FOXM1 (forkhead box M1)
- H2AX (H2A.X variant histone)
- HERC2 (HECT and RLD domain containing E3 ubiquitin protein ligase 2)
- HUS1 (HUS1 checkpoint clamp component)
- IKBKG (inhibitor of nuclear factor kappa B kinase regulatory subunit gamma)
- MCM2 (minichromosome maintenance complex component 2)
- MCPH1 (microcephalin 1)
- MDC1 (mediator of DNA damage checkpoint 1)
- MDM2 (MDM2 proto-oncogene)
- MLH1 (mutL homolog 1)
- MRE11 (MRE11 double strand break repair nuclease)
- MSH2 (mutS homolog 2)
- NBN (nibrin)
- PALB2 (partner and localizer of BRCA2)
- PARP1 (poly(ADP-ribose) polymerase 1)
- PCNA (proliferating cell nuclear antigen)
- PLK1 (polo like kinase 1)
- PML (PML nuclear body scaffold)
- POLB (DNA polymerase beta)
- POLN (DNA polymerase nu)
- PPM1D (protein phosphatase, Mg2+/Mn2+ dependent 1D)
- PRKDC (protein kinase, DNA-activated, catalytic subunit)
- RAD1 (RAD1 checkpoint DNA exonuclease)
- RAD17 (RAD17 checkpoint clamp loader component)
- RAD50 (RAD50 double strand break repair protein)
- RAD51 (RAD51 recombinase)
- RAD52 (RAD52 DNA repair protein)
- RAD9A (RAD9 checkpoint clamp component A)
- RBBP8 (RB binding protein 8, endonuclease)
- RECQL (RecQ like helicase)
- RECQL4 (RecQ like helicase 4)
- RECQL5 (RecQ like helicase 5)
- RFWD3 (ring finger and WD repeat domain 3)
- RMI1 (RecQ mediated genome instability 1)
- RNF8 (ring finger protein 8)
- RPA1 (replication protein A1)
- RPA2 (replication protein A2)
- SEM1 (SEM1 26S proteasome subunit)
- SMARCAL1 (SNF2 related chromatin remodeling annealing helicase 1)
- SMARCC2 (SWI/SNF related BAF chromatin remodeling complex subunit C2)
- SMC1A (structural maintenance of chromosomes 1A)
- SP1 (Sp1 transcription factor)
- TDP1 (tyrosyl-DNA phosphodiesterase 1)
- TOP3A (DNA topoisomerase III alpha)
- TOPBP1 (DNA topoisomerase II binding protein 1)
- TP53 (tumor protein p53)
- TP53BP1 (tumor protein p53 binding protein 1)
- TRIM28 (tripartite motif containing 28)
- UBE2D3 (ubiquitin conjugating enzyme E2 D3)
- UIMC1 (ubiquitin interaction motif containing 1)
- UPF1 (UPF1 RNA helicase and ATPase)
- USP1 (ubiquitin specific peptidase 1)
- WRN (WRN RecQ like helicase)
- XPA (XPA, DNA damage recognition and repair factor)
- XRCC5 (X-ray repair cross complementing 5)

Set: WP_DNA_IR_DAMAGE_AND_CELLULAR_RESPONSE_VIA_ATR
DNA IR damage and cellular response via ATR
Exact source: WP4016
